GO term: clathrin-cargo adaptor activity
Species: Aspergillus nidulans FGSC A4
Database: Gene Ontology annotations
Description: Bringing together a cargo protein with clathrin, responsible for the formation of endocytic vesicles.
Identifier: GO:0035615
Synonyms: clathrin adaptor activity; clathrin-associated adaptor activity
Parent terms: is a cargo adaptor activity
Aspect: molecular function
Evidence codes: IBA biological aspect of ancestor; IEA electronic annotation

Genes annotated directly (3):
- ANIA_07016 (AP-2 complex subunit alpha): enables, IBA; IEA
- ANIA_07682 (AP-1 complex subunit sigma): enables, IEA
- aps2: enables, IEA

Genes annotated directly: enables, IBA (4):
ANIA_05641 ANIA_07741 ANIA_04207 ANIA_08795
